inhibin B complex
Mus musculus, Gene Ontology annotations

Heterodimeric hormone composed of an inhibin alpha subunit complexed with an inhibin beta-B subunit.

Identifier: GO:0043513
Parent terms: is a inhibin complex
Aspect: cellular component
Evidence codes: IEA electronic annotation; ISO sequence orthology

Genes annotated directly (1):
- Inha (inhibin alpha): part of, ISO; IEA
